Organism: Homo sapiens
Source: Human Phenotype Ontology gene annotations

Genes with this phenotype in their diseases (1):
- ACADM: medium chain acyl-CoA dehydrogenase deficiency (OMIM:201450)

Phenotype: Medium chain dicarboxylic aciduria
An increase in the level of medium chain dicarboxylic acid in the urine.
Identifier: HP:0008309
Parent terms: is a Elevated urinary dicarboxylic acid level
